Structure: RP neuron
Species: Drosophila melanogaster
Database: Alliance of Genome Resources curated wild-type expression
Description: Neuron of the embryonic/larval CNS. The RP neurons are mainly motor neurons. An RP motor neuron innervates each of muscles 2, 3, 6, 7, 11, 12, 13, 14, 19, 20, 28 and 30. RP2sib is the only RP neuron not to be a motor neuron.
Identifier: FBbt:00001451
Parent terms: is a larval neuron; part of larval ventral nerve cord
Child terms with annotated genes: larval VO2 motor neuron (12); larval RP2 motor neuron (34); RP2sib neuron (4); larval VL3/4 motor neuron (12); larval VO1 motor neuron (6); larval RP5 motor neuron (12)

Genes expressed here (7):
- cmpy (crimpy): (embryonic stage 14, RNA in situ) PMID:21750037
- hig (hikaru genki): (embryonic stage, transcript expression) PMID:8461133
- lbm (late bloomer): (embryonic stage 14, RNA in situ) PMID:8596956
- Lim3 (Lim3): (embryonic stage 14, RNA in situ) PMID:9892357; (embryonic stage 13, in situ reporter) PMID:9892357
- spir (spire): (embryonic stage 14, RNA in situ) PMID:22129300
- vvl (ventral veins lacking): (embryonic stage 16, immunohistochemistry) PMID:7828848; (embryonic stage 15, immunohistochemistry) PMID:7828848
- zfh1 (Zn finger homeodomain 1): (embryonic stage, immunohistochemistry) PMID:1680377

Further genes annotated to more specific terms (44):
- acj6 (abnormal chemosensory jump 6)
- Adf1 (Adh transcription factor 1)
- Alh (Alhambra)
- amn (amnesiac)
- bchs (blue cheese)
- beat-Ia (beaten path Ia)
- caps (capricious)
- Con (Connectin)
- ct (cut)
- DIP-alpha (Dpr-interacting protein alpha)
- dpr10 (defective proboscis extension response 10)
- dpr6 (defective proboscis extension response 6)
- eve (even skipped)
- exex (extra-extra)
- Fas1 (Fasciclin 1)
- Fas2 (Fasciclin 2)
- Fas3 (Fasciclin 3)
- ftz (fushi tarazu)
- futsch (futsch)
- grn (grain)
- Hey (Hairy/E(spl)-related with YRPW motif)
- hkb (huckebein)
- Jra (Jun-related antigen)
- jumu (jumeau)
- kay (kayak)
- kek6 (kekkon 6)
- Lim1 (LIM homeobox 1)
- Mad (Mothers against dpp)
- mid (midline)
- nocte (no circadian temperature entrainment)
- Nrg (Neuroglian)
- orb2 (orb2)
- per (period)
- Ptp99A (Protein tyrosine phosphatase 99A)
- RapGAP1 (Rap GTPase activating protein 1)
- ringer (ringmaker)
- shakB (shaking B)
- side-VIII (sidestep VIII)
- Toll-6 (Toll-6)
- trol (terribly reduced optic lobes)
- tup (tailup)
- unc-5 (unc-5)
- VGlut (Vesicular glutamate transporter)
- wit (wishful thinking)
